Organism: Drosophila melanogaster
Source: Gene Ontology annotations
Aspect: biological process
Evidence codes: IMP mutant phenotype

Genes annotated directly (1):
- Nox (NADPH oxidase): involved in, IMP PMID:17561091

Further genes annotated to more specific terms (1):
Tk

GO term: positive regulation of smooth muscle contraction
Any process that activates or increases the frequency, rate or extent of smooth muscle contraction.
Identifier: GO:0045987
Synonyms: up regulation of smooth muscle contraction; up-regulation of smooth muscle contraction; upregulation of smooth muscle contraction
Parent terms: is a regulation of smooth muscle contraction; is a positive regulation of muscle contraction
Regulates: positively regulates smooth muscle contraction
Child terms with annotated genes: positive regulation of hindgut contraction (1)
